Gene set: GOCC_U2_SNRNP
Species: Mus musculus
Database: MSigDB 2026.2.Mm, GO cellular component
Description: U2 snRNP
Exact source: GO:0005686

Members (65):
- Gm25887 (predicted gene, 25887)
- Htatsf1 (HIV TAT specific factor 1)
- Gm25360 (predicted gene, 25360)
- Gm24763 (predicted gene, 24763)
- Gm26020 (predicted gene, 26020)
- Gm25202 (predicted gene, 25202)
- Rbmx2 (RNA binding motif protein, X-linked 2)
- Gm23118 (predicted gene, 23118)
- Snrpb2 (U2 small nuclear ribonucleoprotein B)
- Sf3a1 (splicing factor 3a, subunit 1)
- Gm23628 (predicted gene, 23628)
- Gm23887 (predicted gene, 23887)
- Gm24764 (predicted gene, 24764)
- Snrpd1 (small nuclear ribonucleoprotein D1)
- Gm22073 (predicted gene, 22073)
- Gm25572 (predicted gene, 25572)
- Gm23206 (predicted gene, 23206)
- Gm26108 (predicted gene, 26108)
- Gm25259 (predicted gene, 25259)
- Gm22451 (predicted gene, 22451)
- Sf3a2 (splicing factor 3a, subunit 2)
- Gm22984 (predicted gene, 22984)
- Gm23744 (predicted gene, 23744)
- Gm25813 (predicted gene, 25813)
- Gm24037 (predicted gene, 24037)
- U2surp (U2 snRNP-associated SURP domain containing)
- Sf3b1 (splicing factor 3b, subunit 1)
- Gm23907 (predicted gene, 23907)
- Gm24666 (predicted gene, 24666)
- Gm24840 (predicted gene, 24840)
- Phf5a (PHD finger protein 5A)
- Sf3b5 (splicing factor 3b, subunit 5)
- Gm25475 (predicted gene, 25475)
- Gm25106 (predicted gene, 25106)
- Sf3a3 (splicing factor 3a, subunit 3)
- Gm23661 (predicted gene, 23661)
- Gm25783 (predicted gene, 25783)
- Gm26256 (predicted gene, 26256)
- Snrpe (small nuclear ribonucleoprotein E)
- Gm25007 (predicted gene, 25007)
- Snrpn (small nuclear ribonucleoprotein N)
- Snrpg (small nuclear ribonucleoprotein polypeptide G)
- Gm25052 (predicted gene, 25052)
- Gm22970 (predicted gene, 22970)
- Snrpb (small nuclear ribonucleoprotein B)
- Snrpd3 (small nuclear ribonucleoprotein D3)
- Snrpd2 (small nuclear ribonucleoprotein D2)
- Sf3b4 (splicing factor 3b, subunit 4)
- Gm24497 (predicted gene, 24497)
- Sf3b3 (splicing factor 3b, subunit 3)
- Gm24623 (predicted gene, 24623)
- Gm22423 (predicted gene, 22423)
- Gm23345 (predicted gene, 23345)
- Gm23022 (predicted gene, 23022)
- Gm22973 (predicted gene, 22973)
- Gm23260 (predicted gene, 23260)
- Gm26105 (predicted gene, 26105)
- Gm22958 (predicted gene, 22958)
- Snrpa1 (small nuclear ribonucleoprotein polypeptide A')
- Gm23788 (predicted gene, 23788)
- Gm25939 (predicted gene, 25939)
- Gm23517 (predicted gene, 23517)
- Gm26316 (predicted gene, 26316)
- Gm25560 (predicted gene, 25560)
- Sf3b2 (splicing factor 3b, subunit 2)
